Organism: Homo sapiens
Source: miEAA, GO Annotations indirect mature

microRNAs (451):
hsa-let-7a-5p, hsa-let-7b-5p, hsa-let-7c-5p, hsa-let-7d-5p, hsa-let-7e-5p, hsa-let-7f-5p, hsa-let-7g-5p, hsa-let-7i-5p, hsa-miR-1-3p, hsa-miR-100-5p, hsa-miR-101-3p, hsa-miR-106b-5p, hsa-miR-10b-5p, hsa-miR-1180-3p, hsa-miR-1182, hsa-miR-1193, hsa-miR-1199-5p, hsa-miR-1200, hsa-miR-122-5p, hsa-miR-1227-3p, hsa-miR-1228-3p, hsa-miR-122b-3p, hsa-miR-1233-5p, hsa-miR-1236-5p, hsa-miR-124-3p,
hsa-miR-1247-3p, hsa-miR-1265, hsa-miR-128-3p, hsa-miR-1282, hsa-miR-1285-5p, hsa-miR-1287-5p, hsa-miR-129-5p, hsa-miR-1295b-5p, hsa-miR-1304-3p, hsa-miR-1305, hsa-miR-1343-5p, hsa-miR-140-3p, hsa-miR-143-5p, hsa-miR-144-3p, hsa-miR-145-5p, hsa-miR-154-3p, hsa-miR-155-5p, hsa-miR-15a-5p, hsa-miR-15b-5p, hsa-miR-16-2-3p, hsa-miR-16-5p, hsa-miR-17-5p, hsa-miR-181a-5p, hsa-miR-181c-3p, hsa-miR-182-3p,
hsa-miR-1827, hsa-miR-183-5p, hsa-miR-185-5p, hsa-miR-186-5p, hsa-miR-18a-3p, hsa-miR-18a-5p, hsa-miR-18b-5p, hsa-miR-1912-3p, hsa-miR-192-3p, hsa-miR-192-5p, hsa-miR-193a-3p, hsa-miR-193b-3p, hsa-miR-194-3p, hsa-miR-195-3p, hsa-miR-195-5p, hsa-miR-1976, hsa-miR-19a-3p, hsa-miR-19a-5p, hsa-miR-19b-1-5p, hsa-miR-19b-2-5p, hsa-miR-19b-3p, hsa-miR-200c-5p, hsa-miR-204-5p, hsa-miR-2052, hsa-miR-20a-5p,
hsa-miR-20b-5p, hsa-miR-21-3p, hsa-miR-21-5p, hsa-miR-211-5p, hsa-miR-2116-3p, hsa-miR-2116-5p, hsa-miR-214-3p, hsa-miR-215-5p, hsa-miR-216a-3p, hsa-miR-218-5p, hsa-miR-22-5p, hsa-miR-221-3p, hsa-miR-222-3p, hsa-miR-2392, hsa-miR-2467-3p, hsa-miR-25-3p, hsa-miR-2681-3p, hsa-miR-2681-5p, hsa-miR-2682-3p, hsa-miR-26a-5p, hsa-miR-26b-5p, hsa-miR-27a-3p, hsa-miR-27b-3p, hsa-miR-299-3p, hsa-miR-302b-5p,
hsa-miR-302d-5p, hsa-miR-302f, hsa-miR-3064-3p, hsa-miR-30a-5p, hsa-miR-30c-2-3p, hsa-miR-3120-3p, hsa-miR-3123, hsa-miR-3125, hsa-miR-3133, hsa-miR-3135b, hsa-miR-3150a-3p, hsa-miR-3153, hsa-miR-3160-3p, hsa-miR-3162-5p, hsa-miR-3175, hsa-miR-3182, hsa-miR-3187-3p, hsa-miR-3190-5p, hsa-miR-3192-5p, hsa-miR-3194-5p, hsa-miR-32-5p, hsa-miR-331-3p, hsa-miR-335-5p, hsa-miR-339-5p, hsa-miR-342-3p,
hsa-miR-34b-3p, hsa-miR-3605-5p, hsa-miR-3614-5p, hsa-miR-3616-5p, hsa-miR-3619-5p, hsa-miR-3622b-5p, hsa-miR-363-3p, hsa-miR-3652, hsa-miR-3664-5p, hsa-miR-367-3p, hsa-miR-3672, hsa-miR-3675-5p, hsa-miR-3681-3p, hsa-miR-3689a-5p, hsa-miR-3689b-5p, hsa-miR-3689d, hsa-miR-3689e, hsa-miR-3689f, hsa-miR-369-3p, hsa-miR-374a-5p, hsa-miR-374b-5p, hsa-miR-375-3p, hsa-miR-377-5p, hsa-miR-379-3p, hsa-miR-3914,
hsa-miR-3916, hsa-miR-3919, hsa-miR-3927-5p, hsa-miR-3929, hsa-miR-3938, hsa-miR-3939, hsa-miR-3945, hsa-miR-3977, hsa-miR-410-3p, hsa-miR-411-3p, hsa-miR-421, hsa-miR-423-5p, hsa-miR-425-5p, hsa-miR-4253, hsa-miR-4257, hsa-miR-4261, hsa-miR-4272, hsa-miR-4273, hsa-miR-4275, hsa-miR-4276, hsa-miR-4278, hsa-miR-4279, hsa-miR-4283, hsa-miR-4291, hsa-miR-4293,
hsa-miR-4300, hsa-miR-4302, hsa-miR-4306, hsa-miR-4310, hsa-miR-4311, hsa-miR-4314, hsa-miR-4324, hsa-miR-4423-5p, hsa-miR-4425, hsa-miR-4430, hsa-miR-4431, hsa-miR-4432, hsa-miR-4433b-5p, hsa-miR-4436a, hsa-miR-4445-5p, hsa-miR-4458, hsa-miR-4478, hsa-miR-4487, hsa-miR-4491, hsa-miR-4496, hsa-miR-449b-3p, hsa-miR-4500, hsa-miR-4504, hsa-miR-4522, hsa-miR-4524a-3p,
hsa-miR-4524b-3p, hsa-miR-4529-5p, hsa-miR-4531, hsa-miR-4537, hsa-miR-455-3p, hsa-miR-4635, hsa-miR-4644, hsa-miR-4646-3p, hsa-miR-4648, hsa-miR-4649-3p, hsa-miR-4654, hsa-miR-4657, hsa-miR-4668-5p, hsa-miR-4677-5p, hsa-miR-4680-5p, hsa-miR-4705, hsa-miR-4709-3p, hsa-miR-4709-5p, hsa-miR-4716-3p, hsa-miR-4716-5p, hsa-miR-4722-3p, hsa-miR-4722-5p, hsa-miR-4724-3p, hsa-miR-4735-3p, hsa-miR-4740-3p,
hsa-miR-4742-5p, hsa-miR-4744, hsa-miR-4747-5p, hsa-miR-4755-5p, hsa-miR-4756-3p, hsa-miR-4764-5p, hsa-miR-4765, hsa-miR-4768-3p, hsa-miR-4769-5p, hsa-miR-4777-5p, hsa-miR-4781-3p, hsa-miR-4786-5p, hsa-miR-4795-5p, hsa-miR-4796-3p, hsa-miR-484, hsa-miR-485-5p, hsa-miR-486-3p, hsa-miR-487a-3p, hsa-miR-491-5p, hsa-miR-498-5p, hsa-miR-5000-3p, hsa-miR-5006-3p, hsa-miR-500a-3p, hsa-miR-5011-5p, hsa-miR-504-3p,
hsa-miR-506-5p, hsa-miR-508-5p, hsa-miR-511-3p, hsa-miR-513a-5p, hsa-miR-5186, hsa-miR-5189-3p, hsa-miR-518d-5p, hsa-miR-518e-5p, hsa-miR-518f-5p, hsa-miR-5192, hsa-miR-5196-5p, hsa-miR-519a-5p, hsa-miR-519b-5p, hsa-miR-519c-5p, hsa-miR-519d-3p, hsa-miR-520c-5p, hsa-miR-522-5p, hsa-miR-523-5p, hsa-miR-526a-5p, hsa-miR-526b-5p, hsa-miR-539-5p, hsa-miR-542-3p, hsa-miR-544b, hsa-miR-545-3p, hsa-miR-545-5p,
hsa-miR-548a-5p, hsa-miR-548aa, hsa-miR-548ab, hsa-miR-548ac, hsa-miR-548ad-5p, hsa-miR-548ae-5p, hsa-miR-548ak, hsa-miR-548am-5p, hsa-miR-548an, hsa-miR-548ap-3p, hsa-miR-548ap-5p, hsa-miR-548aq-5p, hsa-miR-548ar-5p, hsa-miR-548as-5p, hsa-miR-548au-5p, hsa-miR-548av-5p, hsa-miR-548ay-5p, hsa-miR-548b-5p, hsa-miR-548bb-3p, hsa-miR-548bb-5p, hsa-miR-548c-5p, hsa-miR-548d-3p, hsa-miR-548d-5p, hsa-miR-548h-3p, hsa-miR-548h-5p,
hsa-miR-548i, hsa-miR-548j-5p, hsa-miR-548k, hsa-miR-548l, hsa-miR-548m, hsa-miR-548o-5p, hsa-miR-548p, hsa-miR-548t-3p, hsa-miR-548w, hsa-miR-548y, hsa-miR-548z, hsa-miR-550a-3p, hsa-miR-552-3p, hsa-miR-5571-5p, hsa-miR-558, hsa-miR-5580-3p, hsa-miR-5586-3p, hsa-miR-559, hsa-miR-5591-5p, hsa-miR-5681a, hsa-miR-5692b, hsa-miR-5692c, hsa-miR-5693, hsa-miR-5698, hsa-miR-5707,
hsa-miR-573, hsa-miR-574-5p, hsa-miR-576-3p, hsa-miR-582-5p, hsa-miR-583, hsa-miR-603, hsa-miR-6077, hsa-miR-6084, hsa-miR-6085, hsa-miR-6086, hsa-miR-6124, hsa-miR-6134, hsa-miR-615-3p, hsa-miR-619-5p, hsa-miR-622, hsa-miR-623, hsa-miR-627-3p, hsa-miR-635, hsa-miR-636, hsa-miR-6499-3p, hsa-miR-6500-3p, hsa-miR-6501-5p, hsa-miR-6506-5p, hsa-miR-6508-5p, hsa-miR-6512-3p,
hsa-miR-6512-5p, hsa-miR-6516-3p, hsa-miR-6516-5p, hsa-miR-652-3p, hsa-miR-652-5p, hsa-miR-653-3p, hsa-miR-660-3p, hsa-miR-665, hsa-miR-6720-5p, hsa-miR-6726-5p, hsa-miR-6727-3p, hsa-miR-6732-3p, hsa-miR-6732-5p, hsa-miR-6733-5p, hsa-miR-6739-3p, hsa-miR-6739-5p, hsa-miR-6746-5p, hsa-miR-6747-3p, hsa-miR-6751-3p, hsa-miR-6752-5p, hsa-miR-6757-5p, hsa-miR-6760-3p, hsa-miR-6763-5p, hsa-miR-6771-5p, hsa-miR-6774-5p,
hsa-miR-6778-3p, hsa-miR-6778-5p, hsa-miR-6781-3p, hsa-miR-6782-3p, hsa-miR-6783-5p, hsa-miR-6786-5p, hsa-miR-6791-3p, hsa-miR-6794-5p, hsa-miR-6801-5p, hsa-miR-6805-5p, hsa-miR-6807-5p, hsa-miR-6808-5p, hsa-miR-6809-5p, hsa-miR-6813-5p, hsa-miR-6818-5p, hsa-miR-6819-3p, hsa-miR-6825-5p, hsa-miR-6827-5p, hsa-miR-6828-5p, hsa-miR-6829-3p, hsa-miR-6832-3p, hsa-miR-6840-3p, hsa-miR-6842-5p, hsa-miR-6847-3p, hsa-miR-6849-3p,
hsa-miR-6851-5p, hsa-miR-6858-3p, hsa-miR-6859-5p, hsa-miR-6862-5p, hsa-miR-6864-3p, hsa-miR-6867-5p, hsa-miR-6869-5p, hsa-miR-6877-3p, hsa-miR-6880-5p, hsa-miR-6882-3p, hsa-miR-6884-5p, hsa-miR-6893-5p, hsa-miR-7-5p, hsa-miR-7110-5p, hsa-miR-7113-5p, hsa-miR-7151-5p, hsa-miR-7156-5p, hsa-miR-7157-5p, hsa-miR-7160-5p, hsa-miR-744-3p, hsa-miR-744-5p, hsa-miR-759, hsa-miR-761, hsa-miR-764, hsa-miR-766-3p,
hsa-miR-767-5p, hsa-miR-769-3p, hsa-miR-769-5p, hsa-miR-7703, hsa-miR-7847-3p, hsa-miR-7849-3p, hsa-miR-8054, hsa-miR-8055, hsa-miR-8067, hsa-miR-8083, hsa-miR-8485, hsa-miR-873-5p, hsa-miR-877-3p, hsa-miR-877-5p, hsa-miR-890, hsa-miR-9-5p, hsa-miR-920, hsa-miR-922, hsa-miR-92a-2-5p, hsa-miR-92a-3p, hsa-miR-92b-3p, hsa-miR-93-5p, hsa-miR-939-5p, hsa-miR-940, hsa-miR-96-3p,
hsa-miR-98-5p

microRNA set: melanosome assembly (GO:1903232)
